Organism: Caenorhabditis elegans
Source: WormEnrichr library GO Molecular Function AutoRIF
Set type: genes linked to the term through PubMed papers that mention both

Genes (103):
- atf-2 (Transcription factor atf-2)
- atf-7 (Transcription factor atf-7)
- bli-3 (Dual oxidase 1)
- cdc-42 (Cell division control protein 42 homolog)
- cebp-1 (CCAAT/enhancer-binding protein homolog 1)
- ced-9 (Apoptosis regulator ced-9)
- cep-1 (Transcription factor cep-1)
- cki-1 (Cyclin-dependent kinase inhibitor 1)
- csn-5 (COP9 signalosome complex subunit 5)
- cul-4 (Cullin-4)
- cup-5 (Polycystin cation channel PKD1/PKD2 domain-containing protein)
- daf-12 (Nuclear hormone receptor HR3;Nuclear hormone receptor family member daf-12)
- daf-15 (Raptor N-terminal CASPase-like domain-containing protein)
- daf-16 (Forkhead box protein O)
- daf-19 (RFX-like transcription factor daf-19)
- daf-2 (Insulin-like receptor subunit beta;Protein kinase domain-containing protein;receptor protein-tyrosine kinase)
- dapk-1 (Death-associated protein kinase dapk-1;non-specific serine/threonine protein kinase)
- ddb-1 (DNA damage-binding protein 1)
- dkf-1 (Serine/threonine-protein kinase dkf-1)
- dkf-2 (Serine/threonine-protein kinase dkf-2)
- dlk-1 (Mitogen-activated protein kinase kinase kinase dlk-1)
- dpy-23 (AP-2 complex subunit mu)
- duox-2 (NAD(P)H oxidase (H2O2-forming))
- egl-1 (Programmed cell death activator egl-1)
- egl-10 (Regulator of G-protein signaling egl-10)
- egl-30 (Guanine nucleotide-binding protein subunit alpha)
- egl-8 (1-phosphatidylinositol 4,5-bisphosphate phosphodiesterase;1-phosphatidylinositol 4,5-bisphosphate phosphodiesterase beta egl-8;Phosphoinositide phospholipase C)
- epg-7 (Autophagy-related protein 11 C-terminal domain-containing protein)
- ets-4 (Transcription factor ets-4)
- eva-1 (Protein eva-1;SUEL-type lectin domain-containing protein)
- F15E6.3 (Glycine-rich cell wall structural protein)
- F46C5.9 (WD_REPEATS_REGION domain-containing protein)
- faah-1 (Fatty acid amide hydrolase 1)
- fbf-2 (Fem-3 mRNA-binding factor 2)
- fem-1 (Sex-determining protein fem-1)
- fem-3 (Sex-determination protein fem-3)
- fos-1 (Transcription factor fos-1)
- gap-3 (Ras-GAP domain-containing protein;SH2 domain-containing protein)
- gck-2 (Mitogen-activated protein kinase kinase kinase kinase)
- glh-1 (ATP-dependent RNA helicase glh-1)
- glh-4 (ATP-dependent RNA helicase glh-4)
- glp-1 (glp-1/Notch intracellular domain)
- goa-1 (Guanine nucleotide-binding protein G(o) subunit alpha)
- gon-2 (LSDAT_euk domain-containing protein;Transient receptor potential channel)
- gpdh-1 (Glycerol-3-phosphate dehydrogenase)
- gsk-3 (Glycogen synthase kinase-3)
- gtl-2 (LSDAT_euk domain-containing protein)
- hlh-30 (Helix-loop-helix protein 30)
- hsp-90 (Heat shock protein 90)
- ins-18 (INSulin related)
- jun-1 (BZIP domain-containing protein;Transcription factor jun-1)
- kgb-1 (GLH-binding kinase 1)
- kreg-1 (Protein kreg-1)
- let-19 (Mediator of RNA polymerase II transcription subunit 13)
- let-363 (Target of rapamycin homolog)
- let-60 (Ras protein let-60)
- lgg-1 (Protein lgg-1)
- lig-4 (DNA ligase IV)
- lin-12 (lin-12/Notch intracellular domain)
- lin-29 (C2H2-type domain-containing protein;Zinc finger transcription factor lin-29)
- lin-31 (Protein lin-31)
- lin-35 (Retinoblastoma-like protein homolog lin-35)
- lin-45 (Raf homolog serine/threonine-protein kinase)
- lys-3 (Lysozyme-like protein 3)
- madd-3 (Protein kinase domain-containing protein;putative dual specificity protein kinase madd-3)
- madd-4 (Protein madd-4)
- mak-1 (MAP kinase-activated protein kinase mak-1)
- max-2 (Serine/threonine-protein kinase max-2;non-specific serine/threonine protein kinase)
- mek-1 (Dual specificity mitogen-activated protein kinase kinase mek-1)
- mig-2 (Ras-related C3 botulinum toxin substrate 1;Signal recognition particle protein)
- mlk-1 (Mitogen-activated protein kinase kinase kinase mlk-1)
- mpk-1 (Mitogen-activated protein kinase mpk-1)
- mrp-1 (ABC-type glutathione-S-conjugate transporter)
- nipi-3 (Protein nipi-3)
- nlp-29 (QWGYGGY-amide)
- nsy-1 (Mitogen-activated protein kinase kinase kinase nsy-1;mitogen-activated protein kinase kinase kinase)
- pdr-1 (E3 ubiquitin-protein ligase parkin;RBR-type E3 ubiquitin transferase;Ubiquitin-like domain-containing protein)
- pgp-5 (P-GlycoProtein related)
- pkc-3 (Protein kinase C-like 3)
- pmk-1 (Mitogen-activated protein kinase pmk-1)
- pmk-3 (Mitogen-activated protein kinase pmk-3;mitogen-activated protein kinase)
- pqn-41 (Polyglutamine-repeat protein pqn-41)
- ptrn-1 (Patronin (microtubule-binding protein) homolog)
- puf-8 (PUM-HD domain-containing protein)
- rab-5 (small monomeric GTPase)
- rab-7 (Ras-related protein Rab-7a)
- rabx-5 (Rab5 GDP/GTP exchange factor)
- rme-6 (Receptor-mediated endocytosis protein 6)
- rnt-1 (Runt-related transcription factor rnt-1)
- rog-1 (IRS-type PTB domain-containing protein)
- rskn-1 (Putative ribosomal protein S6 kinase alpha-1;Ribosomal protein S6 kinase)
- sek-1 (Dual specificity mitogen-activated protein kinase kinase sek-1)
- skn-1 (BZIP domain-containing protein;Protein skinhead-1)
- svh-2 (Tyrosine-protein kinase receptor svh-2)
- swan-2 (WD_REPEATS_REGION domain-containing protein)
- tir-1 (ADP-ribosyl cyclase/cyclic ADP-ribose hydrolase;NAD(+) hydrolase tir-1;Sterile alpha and TIR motif-containing protein 1)
- tpa-1 (Protein kinase C-like 1)
- tph-1 (Biopterin-dependent aromatic amino acid hydroxylase family profile domain-containing protein)
- unc-22 (Twitchin;non-specific serine/threonine protein kinase)
- unc-40 (Netrin receptor unc-40)
- unc-43 (Calcium/calmodulin-dependent protein kinase II association-domain domain-containing protein;Calcium/calmodulin-dependent protein kinase type II)
- vhp-1 (Tyrosine-protein phosphatase vhp-1;protein-tyrosine-phosphatase)
- wdr-23 (DDB1- and CUL4-associated factor 11 homolog)

Set: mitogen-activated protein kinase kinase binding (GO:0031434)
